regulation of histone deacetylation (GO:0031063)
Homo sapiens, miEAA, GO Annotations indirect mature

microRNAs (221):
hsa-let-7b-5p, hsa-miR-1-3p, hsa-miR-100-5p, hsa-miR-106b-5p, hsa-miR-1236-3p, hsa-miR-124-3p, hsa-miR-1247-3p, hsa-miR-1250-3p, hsa-miR-125b-2-3p, hsa-miR-127-5p, hsa-miR-136-5p, hsa-miR-137-3p, hsa-miR-140-3p, hsa-miR-142-3p, hsa-miR-1468-3p, hsa-miR-153-5p, hsa-miR-154-3p, hsa-miR-155-5p, hsa-miR-17-5p, hsa-miR-181a-5p, hsa-miR-181b-5p, hsa-miR-1827, hsa-miR-183-5p, hsa-miR-186-5p, hsa-miR-188-5p,
hsa-miR-192-5p, hsa-miR-197-3p, hsa-miR-19a-3p, hsa-miR-19b-3p, hsa-miR-205-5p, hsa-miR-20a-3p, hsa-miR-215-5p, hsa-miR-25-3p, hsa-miR-25-5p, hsa-miR-26a-5p, hsa-miR-26b-5p, hsa-miR-302f, hsa-miR-30c-5p, hsa-miR-3117-3p, hsa-miR-3120-3p, hsa-miR-3121-5p, hsa-miR-3127-3p, hsa-miR-3145-3p, hsa-miR-3153, hsa-miR-3165, hsa-miR-3169, hsa-miR-3182, hsa-miR-3185, hsa-miR-3189-5p, hsa-miR-32-5p,
hsa-miR-320a-3p, hsa-miR-331-3p, hsa-miR-335-3p, hsa-miR-340-5p, hsa-miR-345-5p, hsa-miR-3616-5p, hsa-miR-363-5p, hsa-miR-3664-3p, hsa-miR-3680-3p, hsa-miR-375-3p, hsa-miR-378a-5p, hsa-miR-384, hsa-miR-3909, hsa-miR-3929, hsa-miR-411-5p, hsa-miR-4259, hsa-miR-4274, hsa-miR-431-5p, hsa-miR-4325, hsa-miR-4327, hsa-miR-4425, hsa-miR-4433a-3p, hsa-miR-4457, hsa-miR-4478, hsa-miR-4495,
hsa-miR-450a-1-3p, hsa-miR-450b-5p, hsa-miR-452-5p, hsa-miR-4529-5p, hsa-miR-4635, hsa-miR-4649-3p, hsa-miR-4659a-3p, hsa-miR-4659b-3p, hsa-miR-4666b, hsa-miR-4668-5p, hsa-miR-4670-3p, hsa-miR-4676-3p, hsa-miR-4683, hsa-miR-4684-5p, hsa-miR-4686, hsa-miR-4691-5p, hsa-miR-4695-5p, hsa-miR-4704-3p, hsa-miR-4709-3p, hsa-miR-4711-3p, hsa-miR-4715-5p, hsa-miR-4716-5p, hsa-miR-4722-5p, hsa-miR-4727-5p, hsa-miR-4753-3p,
hsa-miR-4758-3p, hsa-miR-4759, hsa-miR-4768-3p, hsa-miR-4768-5p, hsa-miR-4769-3p, hsa-miR-4793-5p, hsa-miR-4799-5p, hsa-miR-484, hsa-miR-485-5p, hsa-miR-487a-3p, hsa-miR-495-3p, hsa-miR-497-3p, hsa-miR-499a-3p, hsa-miR-499b-3p, hsa-miR-501-5p, hsa-miR-5011-3p, hsa-miR-507, hsa-miR-510-5p, hsa-miR-511-5p, hsa-miR-512-5p, hsa-miR-513a-5p, hsa-miR-513b-5p, hsa-miR-513c-5p, hsa-miR-515-5p, hsa-miR-5196-3p,
hsa-miR-519e-5p, hsa-miR-520d-5p, hsa-miR-524-5p, hsa-miR-539-5p, hsa-miR-541-5p, hsa-miR-548a-5p, hsa-miR-548aa, hsa-miR-548ab, hsa-miR-548ac, hsa-miR-548ad-5p, hsa-miR-548ae-5p, hsa-miR-548aj-5p, hsa-miR-548ak, hsa-miR-548am-5p, hsa-miR-548ap-3p, hsa-miR-548ap-5p, hsa-miR-548aq-5p, hsa-miR-548ar-5p, hsa-miR-548as-5p, hsa-miR-548au-5p, hsa-miR-548aw, hsa-miR-548ay-5p, hsa-miR-548az-5p, hsa-miR-548b-5p, hsa-miR-548bb-3p,
hsa-miR-548bb-5p, hsa-miR-548c-5p, hsa-miR-548d-3p, hsa-miR-548d-5p, hsa-miR-548f-5p, hsa-miR-548g-5p, hsa-miR-548h-3p, hsa-miR-548h-5p, hsa-miR-548i, hsa-miR-548j-5p, hsa-miR-548n, hsa-miR-548o-5p, hsa-miR-548t-3p, hsa-miR-548t-5p, hsa-miR-548w, hsa-miR-548x-5p, hsa-miR-548y, hsa-miR-548z, hsa-miR-557, hsa-miR-5571-3p, hsa-miR-5571-5p, hsa-miR-559, hsa-miR-5688, hsa-miR-5690, hsa-miR-5696,
hsa-miR-5699-5p, hsa-miR-573, hsa-miR-579-3p, hsa-miR-590-3p, hsa-miR-6071, hsa-miR-615-3p, hsa-miR-629-3p, hsa-miR-6507-5p, hsa-miR-6515-3p, hsa-miR-664b-3p, hsa-miR-665, hsa-miR-6733-5p, hsa-miR-6739-5p, hsa-miR-6745, hsa-miR-6756-3p, hsa-miR-6780a-3p, hsa-miR-6792-3p, hsa-miR-6809-3p, hsa-miR-6817-3p, hsa-miR-6817-5p, hsa-miR-6828-3p, hsa-miR-6830-3p, hsa-miR-6832-5p, hsa-miR-6833-3p, hsa-miR-6852-3p,
hsa-miR-6865-3p, hsa-miR-6866-3p, hsa-miR-6873-3p, hsa-miR-6875-3p, hsa-miR-6884-5p, hsa-miR-6888-5p, hsa-miR-7110-3p, hsa-miR-7111-3p, hsa-miR-7158-5p, hsa-miR-7160-5p, hsa-miR-767-3p, hsa-miR-7703, hsa-miR-7975, hsa-miR-8080, hsa-miR-8083, hsa-miR-873-3p, hsa-miR-892c-3p, hsa-miR-92a-3p, hsa-miR-92b-3p, hsa-miR-93-5p, hsa-miR-942-5p
